dUTP biosynthetic process
Rattus norvegicus, Gene Ontology annotations

The chemical reactions and pathways resulting in the formation of dUTP, deoxyuridine (5'-)triphosphate.

Identifier: GO:0006229
Synonyms: dUTP anabolism; dUTP biosynthesis; dUTP formation; dUTP synthesis
Parent terms: is a deoxyribonucleoside triphosphate biosynthetic process; is a pyrimidine deoxyribonucleoside triphosphate biosynthetic process; is a pyrimidine deoxyribonucleotide biosynthetic process; is a dUTP metabolic process
Aspect: biological process
Evidence codes: ISO sequence orthology

Genes annotated directly (1):
- Cdadc1 (cytidine and dCMP deaminase domain containing 1): involved in, ISO
